spermatogenic failure 61
Saccharomyces cerevisiae S288C, Alliance of Genome Resources disease annotations

A spermatogenic failure that is characterized by male infertility due to nonobstructive azoospermia with complete meiotic arrest at the primary spermatocyte stage that has material basis in homozygous or compound heterozygous mutation in the STAG3 gene on chromosome 7q22.1.

Identifier: DOID:0112350
Synonyms: SPGF61
Parent terms: is a autosomal recessive disease; is a spermatogenic failure; is a azoospermia
Evidence codes: IEA electronic annotation

Associated genes (1):
- IRR1 (cohesin subunit IRR1): implicated via orthology, IEA based on STAG3 (Hsa)
